Relations of Homo sapiens OPHN1 in MSigDB transcription factor motif sets, through Pathway Commons

OPHN1 has its expression controlled by ESRRA; FOXM1; FOXN1; LEF1; MAZ; NF1; TCF3; ZEB1.